microRNA set: SFPQP1
Species: Homo sapiens
Database: miEAA, NPInter mature

microRNAs (7):
hsa-miR-25-3p, hsa-miR-33a-3p, hsa-miR-33b-3p, hsa-miR-363-5p, hsa-miR-367-3p, hsa-miR-92a-1-5p, hsa-miR-92b-3p
